endopeptidase activity
Xenopus tropicalis, Gene Ontology annotations

Catalysis of the hydrolysis of internal, alpha-peptide bonds in a polypeptide chain.

Identifier: GO:0004175
Parent terms: is a peptidase activity
Child terms with annotated genes: aspartic-type endopeptidase activity (50); cysteine-type endopeptidase activity (78); metalloendopeptidase activity (163); serine-type endopeptidase activity (207); threonine-type endopeptidase activity (8); signal peptidase activity (3); oligopeptidase activity (1)
Aspect: molecular function
Further genes annotated only to more specific terms: 489
Evidence codes: IBA biological aspect of ancestor; IEA electronic annotation

Genes annotated directly (1):
- immp2l (inner mitochondrial membrane peptidase subunit 2): enables, IEA; IBA

Genes annotated directly: enables, IEA (12):
- f9 (coagulation factor 9)
- LOC613063 (cathepsin D-like)
- trabd2b (Trab domain containing 2B)
- trabd2a (TraB domain containing 2A)
- ren (renin)
- ide (insulin degrading enzyme)
- rce1 (Ras converting CAAX endopeptidase 1)
- LOC116410386 (cathepsin D-like)
- napsa (napsin A aspartic peptidase)
- adam10 (ADAM metallopeptidase domain 10)
- ctsd (cathepsin D)
- zmpste24 (zinc metallopeptidase STE24)

Genes annotated directly: enables, IBA (5):
tpp1, plg, malt1, jmjd7, immp1l

Shown not to apply (2):
- hgf (hepatocyte growth factor)
- mst1 (macrophage stimulating 1)
